cell periphery
Caenorhabditis elegans, Gene Ontology annotations

The broad region around and including the plasma membrane of a cell, encompassing the cell cortex (inside the cell), the plasma membrane, and any external encapsulating structures.

Identifier: GO:0071944
Parent terms: is a cellular anatomical structure
Child terms with annotated genes: plasma membrane (1923); cell cortex (133)
Aspect: cellular component
Further genes annotated only to more specific terms: 1991
Evidence codes: IBA biological aspect of ancestor; IDA direct assay; IEA electronic annotation

Genes annotated directly (9):
- cbd-1 (Chitin-binding domain protein cbd-1): located in, IDA PMID:20971008
- cmd-1 (Calmodulin;EF-hand domain-containing protein): located in, IDA PMID:17716666
- mig-14 (Protein wntless homolog): located in, IDA PMID:18160346
- par-1 (Serine/threonine-protein kinase par-1): located in, IDA PMID:7758115
- pix-1 (SH3 domain-containing protein): located in, IDA PMID:24732978
- rin-1 (Protein kinase domain-containing protein;Protein sprint;Rab-GAP TBC domain-containing protein;SH2 domain-containing protein;TLDc domain-containing protein;VPS9 domain-containing protein): located in, IDA PMID:23900541
- rol-3 (Protein roller-3): located in, IDA PMID:23733356
- T27F6.6 (Putative neutral sphingomyelinase): is active in, IBA
- tiam-1 (DH domain-containing protein): located in, IDA PMID:22570618

Genes annotated directly: located in, IEA (10):
apr-1, csnk-1, ctn-1, dbn-1, deb-1, gpa-16, hmp-1, wts-1, Y50D7A.10, Y71G12B.17
